Compounds and their targets, DrugCentral
Organism: Homo sapiens

setastine: HRH1 (antagonist; mechanism of action; gpcr)
talastine: HRH1 (antagonist; mechanism of action; gpcr)
alcaftadine: HRH1 (antagonist; mechanism of action; gpcr)
alimemazine: HRH1 (antagonist; mechanism of action; gpcr); GFER (pAC50 5.9; enzyme)
tripelennamine: HRH1 (antagonist; mechanism of action; pIC50 7.4; gpcr)
rupatadine: HRH1 (antagonist; mechanism of action; pIC50 8.41; gpcr); PTAFR (pIC50 5.43; gpcr)
bilastine: HRH1 (antagonist; mechanism of action; pKi 7.194; gpcr)
levocetirizine: HRH1 (antagonist; mechanism of action; pKi 7.95; gpcr)
olopatadine: HRH1 (antagonist; mechanism of action; pKi 8.284; gpcr)
bromazine: HRH1 (antagonist; mechanism of action; pKi 8.886; gpcr)
emedastine: HRH1 (antagonist; mechanism of action; pKi 8.886; gpcr)
triprolidine: HRH1 (antagonist; mechanism of action; pKi 9.9; gpcr)
levomepromazine: HRH1 (pKi 9.237; gpcr)
betazole: HRH2 (agonist; mechanism of action; gpcr)
ebrotidine: HRH2 (antagonist; mechanism of action; gpcr)
niperotidine: HRH2 (antagonist; mechanism of action; gpcr)
ranitidine: HRH2 (antagonist; mechanism of action; pKd 6.86; gpcr); ACHE (pIC50 6.19; enzyme); SLC47A1 (pIC50 5.08; transporter)
nizatidine: HRH2 (antagonist; mechanism of action; pKd 6.92; gpcr); ACHE (pIC50 5.251; enzyme)
roxatidine acetate: HRH2 (antagonist; mechanism of action; pKd 7.6; gpcr)
betahistine: HRH3 (inverse agonist; mechanism of action; pEC50 9.523; gpcr)
sulfafurazole: HRH4 (pIC50 5.55; gpcr); EDNRA (pIC50 6.11; gpcr); EDNRB (pIC50 4.62; gpcr)
delavirdine: HRH4 (pKi 5.276; gpcr); MDH1 (pIC50 4.07; enzyme)
carbenoxolone: HSD11B1 (inhibitor; mechanism of action; pIC50 7.08; enzyme)
glycyrrhizic acid: HSD11B2 (pIC50 9.4; enzyme); HSD11B1 (pIC50 8.22; enzyme); HMGB1 (pKd 4.06; nuclear other)
trilostane: HSD3B2 (inhibitor; mechanism of action; enzyme)
oxedrine: HTR1A (pKi 4.2; gpcr); NMUR2 (pEC50 5.18; gpcr)
frovatriptan: HTR1A (pKi 7.21; gpcr); HTR1B (agonist; mechanism of action; pKi 7.99; gpcr); HTR1D (agonist; mechanism of action; pKi 8.36; gpcr)
tertatolol: HTR1A (pKi 8.087; gpcr); ADRB3 (antagonist; pKi 8.6; gpcr)
almotriptan: HTR1B (agonist; mechanism of action; pKi 8; gpcr); HTR1D (agonist; mechanism of action; pKi 7.5; gpcr); HTR1F (agonist; pKi 7.2; gpcr)
lasmiditan: HTR1F (agonist; mechanism of action; pKi 8.65; gpcr)
sarpogrelate: HTR2A (antagonist; pKi 8.5; gpcr); HTR2B (antagonist; pKi 6.6; gpcr); HTR2C (antagonist; pKi 7.4; gpcr)
flucytosine: HTR2A (pIC50 5.1; gpcr)
amoxicillin: HTR2A (pIC50 6.22; gpcr); HTR2B (pIC50 5.96; gpcr); HTR2C (pIC50 5.8; gpcr)
naftidrofuryl: HTR2A (pKi 6.82; gpcr)
dihydroergocryptine: HTR2B (agonist; pKi 7.48; gpcr)
nalidixic acid: HTR2B (pIC50 5.1; gpcr)
fendiline: HTR2B (pKi 5.49; gpcr); CASR (pEC50 6; gpcr)
tolnaftate: HTR2B (pKi 5.894; gpcr); CYP2C19 (pIC50 5.523; enzyme); CYP51A1 (pIC50 4.3; enzyme)
chloroxylenol: HTR2B (pKi 5.928; gpcr); MAOA (pIC50 5.738; enzyme)
metixene: HTR2C (antagonist; mechanism of action; gpcr); CHRM1 (antagonist; mechanism of action; gpcr)
